Organism: Dictyostelium discoideum
Source: Gene Ontology annotations
Aspect: molecular function
Evidence codes: IBA biological aspect of ancestor

Genes annotated directly: enables, IBA (7):
- DDB_G0268660 (DNA2/NAM7 helicase family protein)
- DDB_G0289529 (hypothetical protein)
- DDB_G0268914 (hypothetical protein)
- DDB_G0268662 (DNA2/NAM7 helicase family protein)
- DDB_G0285243 (hypothetical protein)
- DDB_G0274399 (DNA2/NAM7 helicase family protein)
- DDB_G0268924 (hypothetical protein)

GO term: transcription termination site sequence-specific DNA binding
Binding to a sequence of DNA that promotes termination by RNA polymerase. The transcribed region might be described as a gene, cistron, or operon.
Identifier: GO:0001147
Parent terms: is a transcription cis-regulatory region binding
